# TTLL4

Organism: Homo sapiens
Source: miEAA, miRTarBase mature

microRNAs (2):
hsa-miR-98-5p, hsa-miR-877-3p
